Organism: Homo sapiens
Source: Harmonizome dataset Rummagene Transcription Factor Associations 2026
Set type: transcription factor
Association: gene-transcription factor associations from automated text-mining of biomedical literature
Measurement: association by text-mining

Genes (56):
ZNF48 ZNF425 ZNF398 ZNF471 ZNF479 ZNF420 ZNF433 ZNF485 ZNF423 ZNF432 ZNF418 ZNF407 ZNF45 ZNF474 ZNF43 ZNF484 ZNF454 ZNF460 ZNF445 ZNF439 ZNF428 ZNF44 ZNF444 ZNF440 ZNF414
ZNF410 ZNF462 ZNF469 ZNF419 ZNF487 ZNF408 ZNF467 ZNF461 ZNF480 ZNF470 ZNF449 ZNF446 ZNF41 ZNF486 ZNF468 ZNF415 ZNF417 ZNF441 ZNF451 ZNF416 ZNF426 ZNF404 ZNF436 ZNF430 ZNF442
ZNF438 ZNF429 ZNF483 ZNF431 ZNF473 ZNF443

Gene list: PMC11328671-jitc-12-4-s003.pdf-445-ZNF397_ZNF397
Study: PMC11328671
